# Abca6

Organism: Mus musculus
Source: miEAA, miRTarBase mature

microRNAs (13):
- mmu-miR-669f-3p
- mmu-miR-448-3p
- mmu-miR-290a-5p
- mmu-miR-467f
- mmu-miR-329-3p
- mmu-miR-669j
- mmu-miR-362-3p
- mmu-miR-669h-3p
- mmu-miR-466f-3p
- mmu-miR-466i-3p
- mmu-miR-669k-3p
- mmu-miR-669i
- mmu-miR-292a-5p
